mastoiditis
Xenopus laevis, Alliance of Genome Resources disease annotations

A middle ear disease characterized by an inflammation of the mucosal lining of the mastoid antrum and the mastoid air cell system inside the mastoid process.

Identifier: DOID:0060322
Synonyms: mastoiditides
Parent terms: is a osteomyelitis; is a otitis media
Evidence codes: IEA electronic annotation

Associated genes (8):
- crp.2.L (C-reactive protein, pentraxin-related, gene 2 L homeolog): marker via orthology, IEA based on CRP (Hsa)
- crp.2.S (C-reactive protein, pentraxin-related, gene 2 S homeolog): marker via orthology, IEA based on CRP (Hsa)
- crp.4.L (C-reactive protein, pentraxin-related, gene 4 L homeolog): marker via orthology, IEA based on CRP (Hsa)
- crp.L (C-reactive protein, pentraxin-related L homeolog): marker via orthology, IEA based on CRP (Hsa)
- rela.L (RELA proto-oncogene, NF-kB subunit L homeolog): marker via orthology, IEA based on RELA (Hsa)
- rela.S (RELA proto-oncogene, NF-kB subunit S homeolog): marker via orthology, IEA based on RELA (Hsa)
- tlr2.L (toll like receptor 2 L homeolog): marker via orthology, IEA based on TLR2 (Hsa)
- tlr2.S (toll like receptor 2 S homeolog): marker via orthology, IEA based on TLR2 (Hsa)
